Gene list: Congenital cataracts-facial dysmorphism-neuropathy syndrome ORPHA:48431
Species: Homo sapiens
Database: Enrichr library Orphanet Augmented 2021
Set type: genes associated with a disease
Resource: http://www.orphadata.org/

Genes (101):
TNIP2, LRCH4, RFX1, CSNK1G2, LEMD2, SHKBP1, ZBTB17, ZDHHC18, GAK, CLCN7, AP5Z1, TMEM102, NOP53, RELT, CSK, BRPF1, RNF126, BRD1, UNC93B1, E2F4, RELB, PPP6R1, ZNF653, ABHD17A, NCLN,
RNF166, ZC3H3, MED25, MAP3K11, POLG, RNF31, RPS6KA4, HELZ2, GRK2, ATG2A, CORO7, ARHGEF1, TRAPPC14, SIRT7, TMEM259, WDR81, SART1, KLF16, ZNF628, DHX37, PHRF1, CACTIN, ZNF787, ZNF598, GRK6,
HPS6, XPO6, RAVER1, SH3BP1, DCAF15, OGFR, ZNF513, CXXC1, ZNF319, SELENOO, CAPN15, AXIN1, MARK2, AMDHD2, UBALD2, UPF1, CCDC9, SIPA1, CCDC61, ARHGAP45, MYO9B, PRKD2, DUS3L, VASP, MED26,
NDOR1, RAB35, ZNF646, TRABD, AP5B1, REXO1, ELL, RAPGEF1, E4F1, ARHGEF18, GATAD2A, CTDP1, SBNO2, GMIP, DHX34, AKAP17A, SBF1, GMEB2, FZR1, CAPN10, NADK, VPS51, DNM2, EDC4, TEPSIN,
INTS15
